Wdfy3
Mus musculus, miEAA, NPInter mature

microRNAs (4):
mmu-miR-22-3p, mmu-miR-29a-3p, mmu-miR-29b-3p, mmu-miR-29c-3p
